Regulator (lncRNA or gene): TUSC7 (tumor suppressor candidate 7)
Species: Homo sapiens
Database: LncTarD

Positively regulated targets (6):
- BCL2 (BCL2 apoptosis regulator): Osteosarcoma, cell proliferation(-); PMID 26781978
- CDK6 (cyclin dependent kinase 6): Colorectal cancer, ceRNA(miR-211-3p), cell proliferation(-); PMID 28214867
- GATA3 (GATA binding protein 3): Psoriasis, ceRNA(miR-616), cell viability(+);cell cycle(+);apoptosis process(-); PMID 32439362
- NUMB (NUMB endocytic adaptor protein): Lung adenocarcinoma, ceRNA(miR-146), cell stemness(+);Notch signaling pathway(-); PMID 31279783
- SOCS5 (suppressor of cytokine signaling 5): Endometrial cancer, cell proliferation(+);cell migration(+);cell invasion(+);cell cycle(+);cell metastasis(+); PMID 31200002
- TMPRSS11E (transmembrane serine protease 11E): Esophagus squamous cell carcinoma, ceRNA(miR-224), chemoresistance(-);cell proliferation(-); PMID 29530057

Negatively regulated targets (6):
- EPHA4 (EPH receptor A4): Hepatocellular carcinoma, ceRNA(miR-10a), epithelial to mesenchymal transition(-); PMID 27002617
- miR-23b-3p: Gastric cancer, sponge, cell growth(+); PMID 25765901
- miR-371a-5p: Pancreatic cancer, sponge, cell proliferation(-);cell migration(-);cell invasion(-);epithelial to mesenchymal transition(-);cell stemness(-); PMID 30714151
- MIR10A (microRNA 10a): Glioblastoma, sponge, chemoresistance(-); PMID 29397407
- MIR211 (microRNA 211): Osteosarcoma, sponge, cell proliferation(+);apoptosis process(-);cell invasion(+);colony formation(+); PMID 31652435
- MIR23B (microRNA 23b): Endometrial carcinoma, sponge, chemosensitivity(+); PMID 28653877
